mRNA (cytidine-5-)-methyltransferase activity
Mus musculus, Gene Ontology annotations

Catalysis of the reaction: a cytidine in mRNA + S-adenosyl-L-methionine = a 5-methylcytidine in mRNA + H+ + S-adenosyl-L-homocysteine.

Identifier: GO:0062152
Synonyms: mRNA (cytosine-5-)-methyltransferase activity
Parent terms: is a mRNA methyltransferase activity
Aspect: molecular function
Evidence codes: IBA biological aspect of ancestor; IDA direct assay; IEA electronic annotation; ISO sequence orthology; ISS sequence or structural similarity

Genes annotated directly (2):
- Nsun2 (NOL1/NOP2/Sun domain family member 2): enables, IDA PMID:23871666; IBA; IEA; ISO
- Nsun4 (NOL1/NOP2/Sun domain family, member 4): enables, IBA; ISO; ISS; IEA
